# HP_EPENDYMOMA

Organism: Homo sapiens
Source: MSigDB 2026.2.Hs, Human Phenotype Ontology

Ependymoma. The presence of an ependymoma of the central nervous system. [https://orcid.org/0000-0002-0736-9199]

Members (17):
CDKN2B, IDH1, MLH1, TSC1, TSC2, SETBP1, IFNG, CDKN2A, ZFTA, CHEK2, NF2, TP53, APC, CDKN1B, MDM2, MEN1, ERBB2

Exact source: HP:0002888
